neil2
Homo sapiens, Harmonizome dataset GeneRIF Biological Term Annotations

nei endonuclease VIII-like 2 (E. coli). NEIL2 belongs to a class of DNA glycosylases homologous to the bacterial Fpg/Nei family. These glycosylases initiate the first step in base excision repair by cleaving bases damaged by reactive oxygen species and introducing a DNA strand break via the associated lyase reaction (Bandaru et al., 2002 [PubMed 12509226])[supplied by OMIM, Mar 2008] (NCBI Entrez Gene Database, 252969)

Set type: biological term
Association: gene-biological term associations from literature-supported statements describing functions of genes
Measurement: association by literature curation

Genes (7):
ERCC6, PNKP, REG4, NEIL2, BIRC5, MUTYH, NEIL1
